# granzyme-mediated apoptotic signaling pathway

Organism: Sus scrofa
Source: Gene Ontology annotations
Aspect: biological process
Evidence codes: IEA electronic annotation

The series of molecular signals induced by granzymes which triggers the apoptotic death of a cell. The pathway starts with reception of a granzyme signal, and ends when the execution phase of apoptosis is triggered. Granzymes are serine proteases that are secreted by cytotoxic T cells and natural killer cells to induce apoptosis in target cells.

Genes annotated directly (1):
- UBE4B (ubiquitination factor E4B): involved in, IEA

Identifier: GO:0008626
Parent terms: is a apoptotic signaling pathway; is a granzyme-mediated programmed cell death signaling pathway
